Cell type: Macrophage, Adrenal gland
Species: Homo sapiens
Database: CellMarker 2.0
Cell Ontology: CL:0000235
Papers: Single-nuclei transcriptomes from human adrenal gland reveal distinct cellular identities of low and high-risk neuroblastoma tumors. Nature communications 2021 (PMID 34493726)
Tissue: Adrenal gland
Condition: normal

Marker genes (6):
- CD14 (CD14 molecule): experiment (PMID 34493726)
- CD84 (CD84 molecule): experiment (PMID 34493726)
- CD300A (CD300a molecule): experiment (PMID 34493726)
- CD163 (CD163 molecule): experiment (PMID 34493726)
- CD86 (CD86 molecule): experiment (PMID 34493726)
- CSF1R (colony stimulating factor 1 receptor): experiment (PMID 34493726)
